Organism: Xenopus tropicalis
Source: Gene Ontology annotations
Aspect: cellular component
Evidence codes: IBA biological aspect of ancestor

Genes annotated directly (3):
- ccdc71l (coiled-coil domain containing 71 like): part of, IBA
- nfkb1 (nuclear factor of kappa light polypeptide gene enhancer in B-cells 1): part of, IBA
- rela (RELA proto-oncogene, NF-kB subunit): part of, IBA

GO term: NF-kappaB p50/p65 complex
A heterodimer of NF-kappa B p50 and p65 subunits.
Identifier: GO:0035525
Synonyms: NF-kappa B1/p65 complex; NF-kappa B1/RelA complex; NF-kappa p50/RelA complex
Parent terms: is a NF-kappaB complex
